Organism: Danio rerio
Source: Gene Ontology annotations
Aspect: biological process
Evidence codes: IBA biological aspect of ancestor; IEA electronic annotation

Genes annotated directly (2):
- fpgs (folylpolyglutamate synthase): involved in, IEA
- mthfs (5,10-methenyltetrahydrofolate synthetase (5-formyltetrahydrofolate cyclo-ligase)): involved in, IBA

Further genes annotated to more specific terms (6):
gch1, zgc:153031, mthfd2l, mthfd1a, mthfr, mthfd1l

GO term: folic acid-containing compound biosynthetic process
The chemical reactions and pathways resulting in the formation of folic acid and its derivatives.
Identifier: GO:0009396
Synonyms: folate and derivative biosynthesis; folate and derivative biosynthetic process; folate-containing compound biosynthesis; folate-containing compound biosynthetic process; folic acid and derivative biosynthesis; folic acid and derivative biosynthetic process
Parent terms: is a folic acid-containing compound metabolic process; is a modified amino acid biosynthetic process; is a pteridine-containing compound biosynthetic process
Child terms with annotated genes: tetrahydrofolate biosynthetic process (7); tetrahydrofolylpolyglutamate biosynthetic process (1)
